Disease: Usher syndrome type 3B
Species: Homo sapiens
Database: Alliance of Genome Resources disease annotations
Description: An Usher syndrome type 3 that has material basis in homozygous mutation in the HARS gene on chromosome 5q31.
Identifier: DOID:0110842
Synonyms: USH3B; Usher Syndrome, Type IIIB
Parent terms: is a Usher syndrome type 3
Evidence codes: IAGP association of genotype and phenotype; IEA electronic annotation

Associated genes (2):
- HARS2 (histidyl-tRNA synthetase 2, mitochondrial): implicated via orthology, IEA based on HTS1 (Sce)
- HARS1 (histidyl-tRNA synthetase 1): implicated via orthology, IEA based on HTS1 (Sce) | implicated, IAGP
